# retinitis pigmentosa 97

Organism: Caenorhabditis elegans
Source: Alliance of Genome Resources disease annotations
Evidence codes: IEA electronic annotation

A retinitis pigmentosa characterized by onset of night blindness and visual field defects in the first decade of life, with later onset of reduced visual acuity that has material basis in heterozygous mutation in the VWA8 gene on chromosome 13q14.

Associated genes (1):
- vwa-8 (ATPase dynein-related AAA domain-containing protein;VWFA domain-containing protein): implicated via orthology, IEA based on VWA8 (Hsa)

Identifier: DOID:0061110
Synonyms: RP97
Parent terms: is a autosomal dominant disease; is a retinitis pigmentosa
